# CDK9-IN-13

Organism: Homo sapiens
Source: Probes & Drugs

Targets (8):
- CASP3 (caspase 3): cellular pActivity 7.68
- CASP7 (caspase 7): cellular pActivity 7.68
- CDK1 (cyclin dependent kinase 1): biochemical pActivity 6.0
- CDK12 (cyclin dependent kinase 12): biochemical pActivity 6.4
- CDK2 (cyclin dependent kinase 2): biochemical pActivity 5.53
- CDK7 (cyclin dependent kinase 7): biochemical pActivity 5.6
- CDK9 (cyclin dependent kinase 9): biochemical pActivity 8.88; cellular pActivity 7.24
- GSK3B (glycogen synthase kinase 3 beta): biochemical pActivity 5.8
